Mitochondrial proton-transporting ATP synthase complex, coupling factor F(o)
Homo sapiens, Enrichr library Jensen COMPARTMENTS

Set type: proteins located in a subcellular compartment
Resource: http://compartments.jensenlab.org/

Genes (10):
- ATP5MGL (ATP synthase membrane subunit g like)
- MT-ATP8 (mitochondrially encoded ATP synthase 8)
- ATP5PF (ATP synthase peripheral stalk subunit F6)
- ATP5MC3 (ATP synthase membrane subunit c locus 3)
- ATP5MC1 (ATP synthase membrane subunit c locus 1)
- ATP5PB (ATP synthase peripheral stalk-membrane subunit b)
- ATP5MF (ATP synthase membrane subunit f)
- ATP5MG (ATP synthase membrane subunit g)
- ATP5ME (ATP synthase membrane subunit e)
- ATP5MC2 (ATP synthase membrane subunit c locus 2)
